Organism: Schizosaccharomyces pombe
Source: PomBase single-locus phenotype annotations

Genes whose perturbation gives this phenotype (1):
- btn1 (battenin CLN3 family protein): btn1delta (deletion, microscopy) PMID:18346214

Further genes annotated to more specific terms (1):
- ssn6 (transcriptional corepressor Ssn6)

Phenotype: inviable swollen pear-shaped vegetative cell
A cell morphology phenotype in which a cell is inviable, is shaped in the form of a pear, and has a larger volume than normal, in the vegetative growth phase of the life cycle. One end is rounded, while the other resembles an end of a normal rod-shaped cell. The normally shaped end has the same diameter as a wild-type cell.
Identifier: FYPO:0004965
Synonyms: inviable enlarged volume pear-shaped vegetative cell; inviable swollen ice cream cone-shaped vegetative cell; inviable swollen pear-shaped cell during vegetative growth; inviable, increased pear-shaped vegetative cell volume; lethal; swollen pear-shaped vegetative cell
Parent terms: is a inviable swollen vegetative cell with abnormal cell shape; is a inviable pear-shaped vegetative cell
Child terms with annotated genes: inviable after spore germination, multiple cell divisions, swollen, elongated pear-shaped cell (1)
